Organism: Xenopus laevis
Source: Alliance of Genome Resources disease annotations
Evidence codes: IEA electronic annotation

Associated genes (2):
- kank1.L (KN motif and ankyrin repeat domains 1 L homeolog): implicated via orthology, IEA based on KANK1 (Hsa)
- kank1.S (KN motif and ankyrin repeat domains 1 S homeolog): implicated via orthology, IEA based on KANK1 (Hsa)

Disease: spastic quadriplegic cerebral palsy 2
A spastic quadriplegic cerebral palsy that has material basis in deletion of the ANKRD15 gene (KANK1) inherited on the paternal allele.
Identifier: DOID:0081360
Synonyms: CPSQ2; KANK1-RELATED CONDITION; KANK1- RELATED DISORDER
Parent terms: is a spastic quadriplegic cerebral palsy
